Organism: Homo sapiens
Source: Harmonizome dataset DisGeNET Gene-Disease Associations
Set type: disease
Association: gene-disease associations curated from genetic association studies
Measurement: genetic association by data aggregation from genome-wide association and other genetic association studies

Genes (17):
- SRY (sex determining region Y)
- POU5F1 (POU class 5 homeobox 1)
- KITLG (KIT ligand)
- CAD (carbamoyl-phosphate synthetase 2, aspartate transcarbamylase, and dihydroorotase)
- SPRY4 (sprouty RTK signaling antagonist 4)
- INSL3 (insulin like 3)
- TGFBR3 (transforming growth factor beta receptor 3)
- DMRT1 (doublesex and mab-3 related transcription factor 1)
- ESR2 (estrogen receptor 2)
- NR5A1 (nuclear receptor subfamily 5 group A member 1)
- SOX9 (SRY-box transcription factor 9)
- ESR1 (estrogen receptor 1)
- AR (androgen receptor)
- SLC22A3 (solute carrier family 22 member 3)
- AMH (anti-Mullerian hormone)
- BMP7 (bone morphogenetic protein 7)
- BAK1 (BCL2 antagonist/killer 1)

Gene set: Testicular Dysgenesis Syndrome
Link: https://www.disgenet.org/browser/0/1/0/C2919755
